microRNA set: SHMT1
Species: Homo sapiens
Database: miEAA, NPInter mature

microRNAs (1):
hsa-miR-125b-5p
